LINC02332
Homo sapiens, Enrichr library lncHUB lncRNA Co-Expression

Set type: genes whose expression correlates most with the named gene across public RNA-seq samples
Resource: https://amp.pharm.mssm.edu/lnchub/

Genes (100):
SDHAF2, RAD9A, NDUFB1, NDUFA13, CCDC106, LAMTOR4, RFXANK, FAU, CCDC142, POLR2L, COX6B1, METTL26, ATP6V1F, PET100, RNF181, RNASEK, ZNF688, NAT14, C14orf93, NUDT18, TMEM219, CHCHD5, NPRL2, MRPL52, POLR2J,
TRAPPC1, COX8A, TMEM223, UBL7, OXLD1, FIBP, NT5C, PEX39, UBL5, ATP5IF1, ROMO1, NDUFAF3, PHKG2, TZMP1, RNASEK-C17orf49, MRPL28, UQCR10, ANTKMT, NEDD8, FBXL15, MSRB2, SLC25A11, MBLAC1, OST4, ATP5MG,
NAXE, ISCA2, MDP1, FDX2, PAXX, ZMAT5, JMJD8, BANF1, DPM3, NDUFA7, EMC9, NDUFS8, NAA38, BCL7C, ABHD14A, ANAPC15, SH2D7, CCDC12, NUDT22, DMAC1, PPP1R35, NDUFA3, C19orf53, DNAJC30, CHMP4A,
DALRD3, ELOB, DNAJC4, POLR2I, HEXIM2, NDUFB7, PGP, NDUFB10, ZNF580, TRPT1, CTF1, BACC1, MRPL53, AIP, DAD1, NBDY, ARIH2OS, MICOS13, COMMD4, CDPF1, ATRAID, ZNHIT1, ATP5F1D, PINLYP, ZNHIT2
